lung vasculature development (GO:0060426)
Homo sapiens, miEAA, GO Annotations indirect mature

microRNAs (43):
hsa-miR-492 hsa-miR-4427 hsa-miR-380-3p hsa-miR-2355-5p hsa-miR-5011-5p hsa-miR-5088-5p hsa-miR-634 hsa-miR-7107-5p hsa-miR-429 hsa-miR-181a-5p hsa-miR-4731-3p hsa-miR-2467-3p hsa-miR-4457 hsa-miR-3914 hsa-miR-200b-3p hsa-miR-140-3p hsa-miR-125b-2-3p hsa-miR-411-3p hsa-miR-193b-3p hsa-miR-4753-5p hsa-miR-200c-3p hsa-miR-1234-3p hsa-miR-4495 hsa-miR-4721 hsa-miR-378a-3p
hsa-miR-4801 hsa-miR-586 hsa-miR-448 hsa-miR-379-3p hsa-miR-21-5p hsa-miR-423-5p hsa-miR-331-5p hsa-miR-6840-3p hsa-miR-5585-3p hsa-miR-4678 hsa-miR-190a-3p hsa-miR-4724-5p hsa-miR-3922-5p hsa-miR-148a-3p hsa-miR-6735-3p hsa-miR-18a-5p hsa-miR-6083 hsa-miR-675-3p
